# GO0090201 negative regulation of release of cytochrome c from mitochondria

Organism: Mus musculus
Source: miEAA, miRWalk GO mature

microRNAs (7):
mmu-miR-15a-5p, mmu-miR-101a-3p, mmu-miR-362-5p, mmu-miR-709, mmu-let-7b-5p, mmu-miR-149-5p, mmu-miR-1a-3p
